Organism: Homo sapiens
Source: Harmonizome dataset GO Biological Process Annotations 2025
Set type: biological process
Association: gene-biological process associations from curated gene annotations
Measurement: association by literature curation

Genes (14):
- B2M (beta-2-microglobulin)
- HLA-DMA (major histocompatibility complex, class II, DM alpha)
- HLA-DMB (major histocompatibility complex, class II, DM beta)
- HLA-DOA (major histocompatibility complex, class II, DO alpha)
- HLA-DOB (major histocompatibility complex, class II, DO beta)
- HLA-DPA1 (major histocompatibility complex, class II, DP alpha 1)
- HLA-DQA1 (major histocompatibility complex, class II, DQ alpha 1)
- HLA-DQA2 (major histocompatibility complex, class II, DQ alpha 2)
- HLA-DQB2 (major histocompatibility complex, class II, DQ beta 2)
- HLA-DRA (major histocompatibility complex, class II, DR alpha)
- HLA-DRB1 (major histocompatibility complex, class II, DR beta 1)
- HLA-DRB3 (major histocompatibility complex, class II, DR beta 3)
- HLA-DRB4 (major histocompatibility complex, class II, DR beta 4)
- HLA-DRB5 (major histocompatibility complex, class II, DR beta 5)

Gene set: MHC class II protein complex assembly
The aggregation, arrangement and bonding together of a set of components to form an MHC class II protein complex. (Gene Ontology, GO_0002399)
Link: http://amigo.geneontology.org/amigo/term/GO:0002399
